Set: ESO26
Species: Homo sapiens
Database: Harmonizome dataset Sanger Dependency Map Cancer Cell Line Proteomics
Description: cell line derived from -666 (Catalogue of Somatic Mutations In Cancer)
Link: https://cellmodelpassports.sanger.ac.uk/passports/SIDM00539
Set type: cell line
Association: gene-cell line associations by differential expression of genes across cell lines
Measurement: protein expression by mass spectrometry

Higher abundance (99):
- HDHD3 (haloacid dehalogenase like hydrolase domain containing 3)
- IDH1 (isocitrate dehydrogenase (NADP(+)) 1)
- HADH (hydroxyacyl-CoA dehydrogenase)
- ANXA3 (annexin A3)
- OSBP (oxysterol binding protein)
- MIEN1 (migration and invasion enhancer 1)
- GIPC2 (GIPC PDZ domain containing family member 2)
- VIL1 (villin 1)
- CCDC85C (coiled-coil domain containing 85C)
- HMGCL (3-hydroxy-3-methylglutaryl-CoA lyase)
- GSS (glutathione synthetase)
- DNPEP (aspartyl aminopeptidase)
- XRCC4 (X-ray repair cross complementing 4)
- VPS36 (vacuolar protein sorting 36 homolog)
- CMIP (c-Maf inducing protein)
- CWC25 (CWC25 spliceosome associated protein)
- AKR1C3 (aldo-keto reductase family 1 member C3)
- PSMA3 (proteasome 20S subunit alpha 3)
- CNDP2 (carnosine dipeptidase 2)
- SH3BGRL2 (SH3 domain binding glutamate rich protein like 2)
- TIMCC (TIM double twin CX3C motif chaperone)
- GMDS (GDP-mannose 4,6-dehydratase)
- PTCD1 (pentatricopeptide repeat domain 1)
- SUMO1 (small ubiquitin like modifier 1)
- PSMA1 (proteasome 20S subunit alpha 1)
- CASP8 (caspase 8)
- INSR (insulin receptor)
- ISG15 (ISG15 ubiquitin like modifier)
- LBR (lamin B receptor)
- CCDC6 (coiled-coil domain containing 6)
- CISD3 (CDGSH iron sulfur domain 3)
- VPS25 (vacuolar protein sorting 25 homolog)
- KHDRBS3 (KH RNA binding domain containing, signal transduction associated 3)
- SRRM1 (serine and arginine repetitive matrix 1)
- AMACR (alpha-methylacyl-CoA racemase)
- VSNL1 (visinin like 1)
- PSMB3 (proteasome 20S subunit beta 3)
- PLCB3 (phospholipase C beta 3)
- SUCLA2 (succinate-CoA ligase ADP-forming subunit beta)
- NYAP1 (neuronal tyrosine phosphorylated phosphoinositide-3-kinase adaptor 1)
- CXCL11 (C-X-C motif chemokine ligand 11)
- ANXA11 (annexin A11)
- IAH1 (isoamyl acetate hydrolyzing esterase 1 (putative))
- TWF1 (twinfilin actin binding protein 1)
- SPATS2 (spermatogenesis associated serine rich 2)
- ALDH1A1 (aldehyde dehydrogenase 1 family member A1)
- STK38L (serine/threonine kinase 38 like)
- LOC105377329 (uncharacterized LOC105377329)
- EPHX2 (epoxide hydrolase 2)
- PSMD5 (proteasome 26S subunit, non-ATPase 5)
- ANXA4 (annexin A4)
- CASK (calcium/calmodulin dependent serine protein kinase)
- PPHLN1 (periphilin 1)
- CEL (carboxyl ester lipase)
- LAP3 (leucine aminopeptidase 3)
- UBAC2 (UBA domain containing 2)
- CMPK1 (cytidine/uridine monophosphate kinase 1)
- LOC105369582
- RAD18 (RAD18 E3 ubiquitin protein ligase)
- GXYLT1 (glucoside xylosyltransferase 1)
- GSDMD (gasdermin D)
- RNY3P9 (RNY3 pseudogene 9)
- AAMP (angio associated migratory cell protein)
- BSDC1 (BSD domain containing 1)
- PDCD10 (programmed cell death 10)
- RPAP3 (RNA polymerase II associated protein 3)
- ATIC (5-aminoimidazole-4-carboxamide ribonucleotide formyltransferase/IMP cyclohydrolase)
- UCHL3 (ubiquitin C-terminal hydrolase L3)
- PCBD1 (pterin-4 alpha-carbinolamine dehydratase 1)
- GRB7 (growth factor receptor bound protein 7)
- ERBB2 (erb-b2 receptor tyrosine kinase 2)
- TJP2 (tight junction protein 2)
- CAMK2G (calcium/calmodulin dependent protein kinase II gamma)
- DECR2 (2,4-dienoyl-CoA reductase 2)
- DDAH1 (dimethylarginine dimethylaminohydrolase 1)
- EIF2AK2 (eukaryotic translation initiation factor 2 alpha kinase 2)
- POU6F2 (POU class 6 homeobox 2)
- RNPEP (arginyl aminopeptidase)
- STK24 (serine/threonine kinase 24)
- MLLT6 (MLLT6, PHD finger containing)
- PMM2 (phosphomannomutase 2)
- PDXDC1 (pyridoxal dependent decarboxylase domain containing 1)
- MLEC (malectin)
- VWA8 (von Willebrand factor A domain containing 8)
- UNC45A (unc-45 myosin chaperone A)
- ARPC5L (actin related protein 2/3 complex subunit 5 like)
- ARHGEF16 (Rho guanine nucleotide exchange factor 16)
- ADO (2-aminoethanethiol dioxygenase)
- ALDH1B1 (aldehyde dehydrogenase 1 family member B1)
- LASP1 (LIM and SH3 protein 1)
- SLC12A2 (solute carrier family 12 member 2)
- GAK (cyclin G associated kinase)
- SCAMP2 (secretory carrier membrane protein 2)
- ATF4 (activating transcription factor 4)
- HTATIP2 (HIV-1 Tat interactive protein 2)
- SURF6 (surfeit 6)
- SCAF11 (SR-related CTD associated factor 11)
- PCYT2 (phosphate cytidylyltransferase 2, ethanolamine)
- IDH2 (isocitrate dehydrogenase (NADP(+)) 2)

Lower abundance (98):
- A2M (alpha-2-macroglobulin)
- AAMDC (adipogenesis associated Mth938 domain containing)
- ABCA7 (ATP binding cassette subfamily A member 7)
- ACADL (acyl-CoA dehydrogenase long chain)
- AHCYL2 (adenosylhomocysteinase like 2)
- ALDH1A3 (aldehyde dehydrogenase 1 family member A3)
- AQR (aquarius intron-binding spliceosomal factor)
- ARHGDIB (Rho GDP dissociation inhibitor beta)
- ASCL4 (achaete-scute family bHLH transcription factor 4)
- ATN1 (atrophin 1)
- ATPAF2 (ATP synthase mitochondrial F1 complex assembly factor 2)
- ATRN (attractin)
- CAV2 (caveolin 2)
- CDC20 (cell division cycle 20)
- CFAP20 (cilia and flagella associated protein 20)
- CIMIP2A (ciliary microtubule inner protein 2A)
- CPT1A (carnitine palmitoyltransferase 1A)
- CRYBG3 (crystallin beta-gamma domain containing 3)
- CTNNAL1 (catenin alpha like 1)
- CUEDC2 (CUE domain containing 2)
- CYP51A1 (cytochrome P450 family 51 subfamily A member 1)
- DAPK1 (death associated protein kinase 1)
- DBN1 (drebrin 1)
- DEF6 (DEF6 guanine nucleotide exchange factor)
- DNM1P26 (dynamin 1 pseudogene 26)
- DUS2 (dihydrouridine synthase 2)
- F5 (coagulation factor V)
- FAM20C (FAM20C golgi associated secretory pathway kinase)
- FER1L4 (fer-1 like family member 4 (pseudogene))
- FUT8 (fucosyltransferase 8)
- GALNT1 (polypeptide N-acetylgalactosaminyltransferase 1)
- GATA3 (GATA binding protein 3)
- GCG (glucagon)
- GHRH (growth hormone releasing hormone)
- GMIP (GEM interacting protein)
- GTSE1 (G2 and S-phase expressed 1)
- GVINP1 (GTPase, very large interferon inducible pseudogene 1)
- HK1 (hexokinase 1)
- HMGA1 (high mobility group AT-hook 1)
- HOGA1 (4-hydroxy-2-oxoglutarate aldolase 1)
- HPCAL1 (hippocalcin like 1)
- ICMT (isoprenylcysteine carboxyl methyltransferase)
- ID1 (inhibitor of DNA binding 1)
- ITGB8 (integrin subunit beta 8)
- JUNB (JunB proto-oncogene, AP-1 transcription factor subunit)
- LIN54 (lin-54 DREAM MuvB core complex component)
- LOC101926989
- LOC105369971
- MAPKAPK2 (MAPK activated protein kinase 2)
- MAPRE3 (microtubule associated protein RP/EB family member 3)
- MDP1 (magnesium dependent phosphatase 1)
- MEF2D (myocyte enhancer factor 2D)
- MELK (maternal embryonic leucine zipper kinase)
- MTRF1L (mitochondrial translation release factor 1 like)
- MYH11 (myosin heavy chain 11)
- MYH9 (myosin heavy chain 9)
- NELL1 (neural EGFL like 1)
- NFX1 (nuclear transcription factor, X-box binding 1)
- NLRP2 (NLR family pyrin domain containing 2)
- NT5DC2 (5'-nucleotidase domain containing 2)
- PALS2 (protein associated with LIN7 2, MAGUK p55 family member)
- PER3 (period circadian regulator 3)
- PEX13 (peroxisomal biogenesis factor 13)
- PIGBOS1 (PIGB opposite strand 1)
- PPFIBP1 (PPFIB scaffold protein 1)
- PPP1R12BP1 (protein phosphatase 1 regulatory subunit 12B pseudogene 1)
- PRAF2 (PRA1 domain family member 2)
- PRIM1 (DNA primase subunit 1)
- PTMS (parathymosin)
- PTPRZ1 (protein tyrosine phosphatase receptor type Z1)
- RAB21 (RAB21, member RAS oncogene family)
- RAB30 (RAB30, member RAS oncogene family)
- RAB43 (RAB43, member RAS oncogene family)
- RABGGTA (Rab geranylgeranyltransferase subunit alpha)
- RBFA (ribosome binding factor A)
- SAMD4B (sterile alpha motif domain containing 4B)
- SAMD9 (sterile alpha motif domain containing 9)
- SCFD2 (sec1 family domain containing 2)
- SENP1 (SUMO specific peptidase 1)
- SIRT6 (sirtuin 6)
- SLC20A2 (solute carrier family 20 member 2)
- SLC25A11 (solute carrier family 25 member 11)
- SMG1 (SMG1 nonsense mediated mRNA decay associated PI3K related kinase)
- SMG8 (SMG8 nonsense mediated mRNA decay factor)
- SOX6 (SRY-box transcription factor 6)
- TACC1 (transforming acidic coiled-coil containing protein 1)
- TNFAIP2 (TNF alpha induced protein 2)
- TNFRSF10A (TNF receptor superfamily member 10a)
- TRIM4 (tripartite motif containing 4)
- TTI2 (TELO2 interacting protein 2)
- TWSG1 (twisted gastrulation BMP signaling modulator 1)
- UBE2S (ubiquitin conjugating enzyme E2 S)
- VKORC1 (vitamin K epoxide reductase complex subunit 1)
- WDR3 (WD repeat domain 3)
- YIPF5 (Yip1 domain family member 5)
- YY1 (YY1 transcription factor)
- ZFC3H1 (zinc finger C3H1-type containing)
- ZNF532 (zinc finger protein 532)
